Organism: Homo sapiens
Source: Harmonizome dataset PFOCR Pathway Figure Associations 2023
Set type: pathway

Genes (39):
AKT3 APC ATF3 ATF4 CDX4 CREBBP CTNNB1 DUSP6 EDNRB ELK3 EOMES FGF18 FGF19 FGF3 FGF4 FRS2 FZD10 FZD4 FZD7 FZD8 GPC4 GRB2 HDAC8 NOTUM PDGFRA
POU3F1 RHOA SFRP2 SNAI2 SNW1 SPRED2 SPRY1 SPRY2 SPRY3 TBX4 TBX6 WNT3 XBP1 ZIC3

Set: PMC3071786__F6
Changes in mRNA levels among various signalling pathway members following inhibition of FGFR activity (Pathway Figure Optical Character Recognition, )
Study: PMC3071786
Link: https://pfocr.wikipathways.org/figures/PMC3071786__F6.html
